Disease: Epstein-Barr virus infectious disease
Species: Homo sapiens
Database: Alliance of Genome Resources disease annotations
Description: A viral infectious disease that has material basis in Human gammaherpesvirus 4 (Lymphocryptovirus humangamma4).
Identifier: DOID:2938
Synonyms: EBV Infection; EBV Infections; Epstein-Barr virus infection; Epstein-Barr Virus Infections; Human Herpes Virus 4 Infections; Human Herpesvirus 4 Infections
Parent terms: is a Herpesviridae Infections; is a Tumor Virus Infections
Child terms with annotated genes: X-linked immunodeficiency with magnesium defect, Epstein-Barr virus infection, and neoplasia (1); infectious mononucleosis (8); Burkitt lymphoma (8)
Evidence codes: IAGP association of genotype and phenotype; IDA direct assay; IEP expression pattern

Associated genes (9):
- AICDA (activation induced cytidine deaminase): marker, IEP PMID:21697063; IEP PMID:25099163
- CD163 (CD163 molecule): marker, IEP PMID:21602260
- CD68 (CD68 molecule): marker, IEP PMID:21071500; IEP PMID:21602260
- FOXP3 (forkhead box P3): marker, IEP PMID:18246047
- HLA-DPB1 (major histocompatibility complex, class II, DP beta 1): implicated, IAGP PMID:11401923
- ITGB2 (integrin subunit beta 2): marker, IEP PMID:25041527
- MIR146A (microRNA 146a): marker, IEP PMID:31322518
- PTEN (phosphatase and tensin homolog): implicated, IDA PMID:19339266
- TP73 (tumor protein p73): implicated, IDA PMID:23829175

Shown not to apply (1):
- FGFR2 (fibroblast growth factor receptor 2): not implicated, IAGP PMID:29446487

Further genes annotated to more specific terms (16):
GSTT1, MIR21, CD40, FASLG, MAGT1, IL27, GSTM1, SOD2, MIR23B, BTK, MYC, CALR, BCL2L2, HLA-DRB1, CD79B, FAS
